Organism: Homo sapiens
Source: Alliance of Genome Resources disease annotations
Evidence codes: IAGP association of genotype and phenotype

Associated genes (1):
- WDR19 (WD repeat domain 19): implicated, IAGP PMID:22019273; IAGP PMID:26260382; IAGP

Disease: nephronophthisis 13
A nephronophthisis that has material basis in homozygous or compound heterozygous mutation in the WDR19 gene on chromosome 4p14.
Identifier: DOID:0111121
Synonyms: NPHP13
Parent terms: is a nephronophthisis
